# type II activin receptor binding (GO:0070699)

Organism: Mus musculus
Source: miEAA, GO Annotations indirect mature

microRNAs (29):
- mmu-miR-466n-3p
- mmu-miR-5119
- mmu-miR-466d-3p
- mmu-miR-466e-3p
- mmu-miR-669m-3p
- mmu-miR-329-3p
- mmu-miR-30e-5p
- mmu-miR-466o-3p
- mmu-miR-3074-2-3p
- mmu-miR-758-3p
- mmu-miR-466l-5p
- mmu-miR-1264-3p
- mmu-miR-467g
- mmu-miR-466m-3p
- mmu-miR-362-3p
- mmu-miR-466i-3p
- mmu-miR-466d-5p
- mmu-miR-881-3p
- mmu-miR-503-5p
- mmu-miR-30a-5p
- mmu-miR-466k
- mmu-miR-466a-3p
- mmu-miR-1903
- mmu-miR-5113
- mmu-miR-875-5p
- mmu-miR-297b-3p
- mmu-miR-1247-5p
- mmu-miR-335-3p
- mmu-miR-466i-5p
